Organism: Rattus norvegicus
Source: Gene Ontology annotations
Aspect: biological process
Further genes annotated only to more specific terms: 387
Evidence codes: IEA electronic annotation; ISO sequence orthology

Genes annotated directly (4):
- Add1 (adducin 1): involved in, IEA
- Cit (citron rho-interacting serine/threonine kinase): involved in, IEA
- Inf2 (inverted formin 2): acts upstream of or within, ISO
- Pten (phosphatase and tensin homolog): involved in, ISO

GO term: regulation of cellular component size
A process that modulates the size of a cellular component.
Identifier: GO:0032535
Parent terms: is a cellular component organization; is a regulation of anatomical structure size
Child terms with annotated genes: regulation of cell size (221); regulation of autophagosome size (4); regulation of actin filament length (154); regulation of cell projection size (14); regulation of peroxisome size (3); regulation of lysosome size (1); regulation of nucleus size (1); regulation of vesicle size (12)
